CHMP5 (Homo sapiens): relations recorded in curated interaction databases

CHMP5 interacts with ACACA (BioGRID) [PMID 35831314]; ACTC1 (BioGRID) [PMID 30890647]; ACTR6 (BioGRID) [PMID 26344197]; APPBP2 (IntAct/BioGRID/HPRD) [PMID 16189514]; ARHGAP18 (BioGRID) [PMID 35271311]; ATP6V1A (IntAct) [PMID 21674799]; ATP6V1B1 (BioGRID) [PMID 21674799]; AURKA (IntAct/BioGRID) [PMID 26496610]; BAG6 (IntAct/BioGRID) [PMID 26496610]; BMI1 (IntAct) [PMID 34316702]; BRCA1 (IntAct/BioGRID) [PMID 29656893]; BROX (IntAct/DIP) [PMID 22484091]; BTF3 (BioGRID) [PMID 33644029]; CAMK2A (IntAct/BioGRID) [PMID 17353931]; CDC5L (IntAct) [PMID 31413325]; CDH1 (BioGRID) [PMID 25468996]; CDK13 (IntAct) [PMID 16730941]; CGAS (BioGRID) [PMID 30471916]; CHMP1A (IntAct/BioGRID) [PMID 28514442, 33961781, 35831314]; CHMP1B (IntAct/BioGRID/HPRD) [PMID 16730941]; CHMP2A (IntAct/BioGRID) [PMID 28514442, 33961781, 35831314]; CHMP2B (BioGRID) [PMID 35831314]; CHMP3 (IntAct/BioGRID) [PMID 28514442, 33961781, 35831314]; CHMP4A (IntAct/BioGRID/HPRD) [PMID 16730941, 26344197, 35831314]; CHMP4B (IntAct/BioGRID/HPRD) [PMID 16730941, 26344197, 26496610, 35831314].
CHMP5 interacts with CLTA (BioGRID) [PMID 35271311]; CLTB (BioGRID) [PMID 35271311]; DCAF15 (BioGRID) [PMID 31452512]; EWSR1 (BioGRID) [PMID 24999758]; EXOSC9 (IntAct) [PMID 16730941]; GOPC (BioGRID) [PMID 35831314]; GTF3A (IntAct/BioGRID/HPRD) [PMID 16730941]; H2BC10 (IntAct/BioGRID) [PMID 25281560]; H2BC4 (IntAct/BioGRID) [PMID 25281560]; H2BC6 (IntAct/BioGRID) [PMID 25281560]; H2BC7 (IntAct/BioGRID) [PMID 25281560]; H2BC8 (IntAct/BioGRID) [PMID 25281560]; HABP4 (BioGRID) [PMID 26344197]; HNRNPA2B1 (BioGRID) [PMID 35271311]; HNRNPD (IntAct/BioGRID) [PMID 26496610]; HNRNPL (BioGRID) [PMID 28611215]; HSPH1 (BioGRID) [PMID 35831314]; INS (BioGRID) [PMID 32457219]; ISG15 (BioGRID) [PMID 16009940, 20164219, 34599178]; IST1 (BioGRID) [PMID 33961781]; MAPT (IntAct) [PMID 35063084]; MITD1 (IntAct/BioGRID) [PMID 25416956]; NOD2 (BioGRID) [PMID 27812135]; PDCD10 (IntAct/BioGRID/HPRD) [PMID 16730941]; PDE2A (BioGRID) [PMID 33087821].
CHMP5 interacts with PIAS2 (IntAct) [PMID 16730941]; PRKN (BioGRID) [PMID 35256949]; PSMA4 (BioGRID) [PMID 26344197]; PSMC1 (BioGRID) [PMID 35831314]; PSMC2 (BioGRID) [PMID 35831314]; PSMC5 (BioGRID) [PMID 35831314]; PSMC6 (BioGRID) [PMID 35831314]; PSMD7 (BioGRID) [PMID 35831314]; PXN (BioGRID) [PMID 22863883]; RAB5A (BioGRID) [PMID 27764233]; RAB7A (BioGRID) [PMID 27764233]; RHOT2 (BioGRID) [PMID 32877691]; RPL38 (IntAct/BioGRID/HPRD) [PMID 16730941]; SGTB (IntAct/BioGRID) [PMID 26496610]; SH3KBP1 (IntAct/BioGRID) [PMID 28514442, 33961781]; SMARCA4 (IntAct/BioGRID/HPRD) [PMID 16730941]; SNCA (BioGRID) [PMID 22863883]; SNRPD2 (BioGRID) [PMID 26344197]; STAMBP (IntAct/BioGRID) [PMID 17711858, 21988832]; STAU1 (BioGRID) [PMID 36232890]; STMN4 (IntAct/BioGRID) [PMID 28514442, 33961781]; TAF6 (BioGRID) [PMID 35831314]; TBX5 (BioGRID) [PMID 35182466]; TCP10L (IntAct/BioGRID) [PMID 28514442, 33961781]; TFG (IntAct/BioGRID) [PMID 26496610].
CHMP5 interacts with TIPARP (BioGRID) [PMID 35439318]; TJP2 (BioGRID) [PMID 35831314]; TRPC4AP (IntAct) [PMID 16730941]; TSG101 (BioGRID) [PMID 27764233]; TTC19 (IntAct) [PMID 16730941]; UBA2 (BioGRID) [PMID 22939629, 26344197]; UBC (IntAct) [PMID 26496610]; UBE2I (IntAct) [PMID 16730941]; UNK (BioGRID) [PMID 25737280]; URGCP (IntAct/BioGRID/HPRD) [PMID 16730941]; USP54 (IntAct) [PMID 19302785]; USP8 (IntAct) [PMID 19302785]; VPS33B (BioGRID) [PMID 29778605]; VPS4A (BioGRID) [PMID 21543490, 35271311]; VPS4B (IntAct/BioGRID) [PMID 25416956, 32296183]; VTA1 (IntAct/BioGRID) [PMID 16730941, 17261583, 21543490, 28514442, 33961781]; YWHAH (BioGRID) [PMID 35271311]; ZNF142 (IntAct/BioGRID/HPRD) [PMID 16730941]; ZNF91 (IntAct/BioGRID/HPRD) [PMID 16730941]; ZRANB1 (BioGRID) [PMID 35944360].
CHMP5 is in a complex with CHMP1A (IntAct/CORUM) [PMID 14519844, 14681455, 24034610, 24456136, 25150593, 26775243]; CHMP1B (IntAct/CORUM) [PMID 14519844, 14681455, 24034610, 24456136, 25150593, 26775243]; CHMP2A (IntAct/CORUM) [PMID 14519844, 14681455, 24034610, 24456136, 25150593, 26775243]; CHMP2B (IntAct/CORUM) [PMID 14519844, 14681455, 24034610, 24456136, 25150593, 26775243]; CHMP3 (IntAct/CORUM) [PMID 14519844, 14681455, 24034610, 24456136, 25150593, 26775243]; CHMP4A (IntAct/CORUM) [PMID 14519844, 14681455, 24034610, 24456136, 25150593, 26775243]; CHMP4B (IntAct/CORUM) [PMID 14519844, 14681455, 24034610, 24456136, 25150593, 26775243]; CHMP4C (IntAct/CORUM) [PMID 14519844, 14681455, 24034610, 24456136, 25150593, 26775243]; CHMP6 (IntAct/CORUM) [PMID 14519844, 14681455, 24034610, 24456136, 25150593, 26775243]; CHMP7 (IntAct) [PMID 14681455, 24034610, 24456136, 25150593, 26775243].